Organism: Xenopus laevis
Source: Xenbase phenotype annotations

Genes whose perturbation gives this phenotype (9):
- sh3bgr.L (SH3 domain binding glutamate-rich protein L homeolog): morpholino injection PMID:26116879
- sh3bgr.S (SH3 domain binding glutamate-rich protein S homeolog): morpholino injection PMID:26116879
- kmt2d.S (lysine methyltransferase 2D S homeolog): morpholino injection PMID:30980591
- kmt2d.L (lysine methyltransferase 2D L homeolog): morpholino injection PMID:30980591
- wnt11b.L (wingless-type MMTV integration site family, member 11B L homeolog): morpholino injection PMID:18981481
- fermt2.S (FERM domain containing kindlin 2 S homeolog): morpholino injection PMID:33999995
- celf1.L (CUGBP Elav-like family member 1 L homeolog): morpholino injection PMID:27144987
- fermt2.L (FERM domain containing kindlin 2 L homeolog): morpholino injection PMID:33999995
- celf1.S (CUGBP Elav-like family member 1 S homeolog): morpholino injection PMID:27144987

Phenotype: abnormal development of heart
An abnormal development of the heart.
Identifier: XPO:0131763
